GO term: protein insertion into mitochondrial outer membrane
Species: Sus scrofa
Database: Gene Ontology annotations
Description: The process comprising the insertion of proteins from outside the organelle into the mitochondrial outer membrane, mediated by large outer membrane translocase complexes.
Identifier: GO:0045040
Synonyms: mitochondrial outer membrane protein import; protein import into mitochondrial outer membrane; protein transport into mitochondrial outer membrane
Parent terms: is a outer mitochondrial membrane organization; is a protein insertion into mitochondrial membrane
Child terms with annotated genes: alpha helical protein insertion into mitochondrial outer membrane (2)
Aspect: biological process
Evidence codes: IBA biological aspect of ancestor; IEA electronic annotation

Genes annotated directly (3):
- MTX1 (metaxin 1): involved in, IBA
- MTCH1 (mitochondrial carrier 1): involved in, IEA
- MTX3 (metaxin 3): involved in, IBA

Further genes annotated to more specific terms (1):
TOMM70
